Organism: Candidozyma auris
Source: Gene Ontology annotations
Aspect: molecular function
Evidence codes: IEA electronic annotation

Genes annotated directly (1):
- B9J08_002281: enables, IEA

GO term: RNA polymerase II general transcription initiation factor binding
Binding to a basal RNA polymerase II transcription factor, any of the factors involved in formation of the preinitiation complex (PIC) by RNA polymerase II and defined as a basal or general transcription factor.
Identifier: GO:0001091
Synonyms: RNA polymerase II basal transcription factor binding
Parent terms: is a RNA polymerase II complex binding; is a general transcription initiation factor binding
